diarrhea 9
Homo sapiens, GenCC gene-disease validity submissions

Identifier: MONDO:0032575

Genes (1):
- WNT2B (Wnt family member 2B): limited (autosomal recessive, Ambry Genetics); strong (autosomal recessive, Labcorp Genetics (formerly Invitae)) PMID:29909964 PMID:33526876; strong (autosomal recessive, PanelApp Australia) PMID:29909964; supportive (autosomal recessive, Orphanet) PMID:29909964 PMID:33526876
